Organism: Homo sapiens
Source: miEAA, NPInter precursor

microRNAs (3):
hsa-mir-137 hsa-mir-30c-1 hsa-mir-32

microRNA set: UBE2D1
